TG(18:3(9Z,12Z,15Z)/20:4(8Z,11Z,14Z,17Z)/20:4(8Z,11Z,14Z,17Z))
Homo sapiens, Harmonizome dataset HMDB Metabolites of Enzymes

Link: http://www.hmdb.ca/metabolites/HMDB55325
Set type: metabolite
Association: protein-metabolite associations by manual literature curation
Measurement: association by literature curation

Genes (34):
- APOA1 (apolipoprotein A1)
- APOA4 (apolipoprotein A4)
- APOA5 (apolipoprotein A5)
- APOB (apolipoprotein B)
- APOC3 (apolipoprotein C3)
- APOE (apolipoprotein E)
- CD36 (CD36 molecule (CD36 blood group))
- CEL (carboxyl ester lipase)
- CES1 (carboxylesterase 1)
- CETP (cholesteryl ester transfer protein)
- CPT1A (carnitine palmitoyltransferase 1A)
- CPT1B (carnitine palmitoyltransferase 1B)
- CPT2 (carnitine palmitoyltransferase 2)
- DGAT1 (diacylglycerol O-acyltransferase 1)
- DGAT2 (diacylglycerol O-acyltransferase 2)
- LIPA (lipase A, lysosomal acid type)
- LIPC (lipase C, hepatic type)
- LIPE (lipase E, hormone sensitive type)
- LIPF (lipase F, gastric type)
- LIPG (lipase G, endothelial type)
- LPL (lipoprotein lipase)
- MGLL (monoglyceride lipase)
- MOGAT1 (monoacylglycerol O-acyltransferase 1)
- MOGAT2 (monoacylglycerol O-acyltransferase 2)
- MOGAT3 (monoacylglycerol O-acyltransferase 3)
- MTTP (microsomal triglyceride transfer protein)
- P4HB (prolyl 4-hydroxylase subunit beta)
- PLB1 (phospholipase B1)
- PNLIP (pancreatic lipase)
- PNLIPRP1 (pancreatic lipase related protein 1)
- PNLIPRP2 (pancreatic lipase related protein 2 (gene/pseudogene))
- PNPLA3 (patatin like domain 3, 1-acylglycerol-3-phosphate O-acyltransferase)
- PNPLA4 (patatin like domain 4, phospholipase and triacylglycerol lipase)
- SLC27A1 (solute carrier family 27 member 1)
